deafness, cataract, impaired intellectual development, and polyneuropathy
Homo sapiens, GenCC gene-disease validity submissions

Identifier: MONDO:0859159

Genes (1):
- PSMC3 (proteasome 26S subunit, ATPase 3): limited (autosomal recessive, Ambry Genetics); moderate (autosomal recessive, PanelApp Australia) PMID:32500975 PMID:37256937
